# breast metaplastic carcinoma

Organism: Xenopus tropicalis
Source: Alliance of Genome Resources disease annotations
Evidence codes: IEA electronic annotation

A breast carcinoma that represents a mixed group of malignant neoplasms characterized by the histologic presence of two or more cellular types.

Associated genes (1):
- ccn6 (cellular communication network factor 6): implicated via orthology, IEA based on Ccn6 (Mmu)

Identifier: DOID:4680
Synonyms: metaplastic carcinoma of breast; metaplastic carcinoma of the breast
Parent terms: is a breast carcinoma
